GO term: DNA (cytosine-5-)-methyltransferase activity, acting on CpN substrates
Species: Mus musculus
Database: Gene Ontology annotations
Description: Catalysis of the reaction: S-adenosyl-L-methionine + DNA containing CpN = S-adenosyl-L-homocysteine + DNA containing 5-MeCpN.
Identifier: GO:0051719
Parent terms: is a DNA (cytosine-5-)-methyltransferase activity
Aspect: molecular function
Evidence codes: IEA electronic annotation; TAS traceable author statement

Genes annotated directly (2):
- Dnmt3a (DNA methyltransferase 3A): enables, TAS; IEA
- Dnmt3b (DNA methyltransferase 3B): enables, TAS; IEA
